Organism: Homo sapiens
Source: Harmonizome dataset NURSA Protein Complexes
Set type: protein complex
Association: protein-protein complex associations by identification of protein in complex recovered using IP-MS
Measurement: protein complex by immuno-precipitation followed by mass spectrometry

Genes (43):
- AHNAK (AHNAK nucleoprotein)
- BAG6 (BAG cochaperone 6)
- CEP85 (centrosomal protein 85)
- CPD (carboxypeptidase D)
- DDX17 (DEAD-box helicase 17)
- DDX5 (DEAD-box helicase 5)
- DLST (dihydrolipoamide S-succinyltransferase)
- DOCK4 (dedicator of cytokinesis 4)
- ELMO2 (engulfment and cell motility 2)
- GATA3 (GATA binding protein 3)
- HNRNPU (heterogeneous nuclear ribonucleoprotein U)
- HSP90AA1 (heat shock protein 90 alpha family class A member 1)
- HSPA1B (heat shock protein family A (Hsp70) member 1B)
- HSPA2 (heat shock protein family A (Hsp70) member 2)
- HSPA5 (heat shock protein family A (Hsp70) member 5)
- HSPA6 (heat shock protein family A (Hsp70) member 6)
- HSPA8 (heat shock protein family A (Hsp70) member 8)
- MED25 (mediator complex subunit 25)
- MFF (mitochondrial fission factor)
- MTREX (Mtr4 exosome RNA helicase)
- MYH9 (myosin heavy chain 9)
- NAT10 (N-acetyltransferase 10)
- NUCLEOLIN (nucleolin multifunctional protein)
- OR7D4 (olfactory receptor family 7 subfamily D member 4)
- PDE4DIP (phosphodiesterase 4D interacting protein)
- POLR2E (RNA polymerase II, I and III subunit E)
- RBBP7 (RB binding protein 7, chromatin remodeling factor)
- RPL10A (ribosomal protein L10a)
- RPL11 (ribosomal protein L11)
- RPL7 (ribosomal protein L7)
- RPS3 (ribosomal protein S3)
- RPS8 (ribosomal protein S8)
- SMARCE1 (SWI/SNF related BAF chromatin remodeling complex subunit E1)
- TOP2A (DNA topoisomerase II alpha)
- TOP2B (DNA topoisomerase II beta)
- TUBA3E (tubulin alpha 3e)
- TUBB (tubulin beta class I)
- TUBB2A (tubulin beta 2A class IIa)
- TUBB4B (tubulin beta 4B class IVb)
- TUBB6 (tubulin beta 6 class V)
- UBA52 (ubiquitin A-52 residue ribosomal protein fusion product 1)
- UBQLN1 (ubiquilin 1)
- WDR91 (WD repeat domain 91)

Gene list: BL8704 (DOCK4)
